[3-methyl-2-oxobutanoate dehydrogenase] kinase (BCKDK)
Therapeutic Target Database, clinical trial target

Gene: BCKDK
Synonyms: Branched-chain alpha-ketoacid dehydrogenase kinase; BCKD-kinase; BCKDHKIN
Class: Kinase
EC number: EC 2.7.11.4
Function: Catalyzes the phosphorylation and inactivation of the branched-chain alpha-ketoacid dehydrogenase complex, the key regulatory enzyme of the valine, leucine and isoleucine catabolic pathways. Key enzyme that regulate the activity state of the BCKD complex. {ECO:0000269|PubMed:24449431}.

Drugs by highest clinical status
Phase 1: PF-07328948
